# calcium-ion regulated exocytosis

Organism: Drosophila melanogaster
Source: Gene Ontology annotations
Aspect: biological process
Evidence codes: IBA biological aspect of ancestor; ISS sequence or structural similarity

The release of intracellular molecules (e.g. hormones, matrix proteins) contained within a membrane-bounded vesicle by fusion of the vesicle with the plasma membrane of a cell, induced by a rise in cytosolic calcium-ion levels.

Genes annotated directly (3):
- Rim (Rab3 interacting molecule): involved in, ISS
- Scp1 (Sarcoplasmic calcium-binding protein 1): involved in, IBA
- myd (mayday): involved in, IBA

Further genes annotated to more specific terms (5):
- Syt1 (Synaptotagmin 1)
- Cadps (Calcium-dependent secretion activator)
- Rop (Ras opposite)
- unc-13 (unc-13)
- shi (shibire)

Identifier: GO:0017156
Synonyms: calcium ion-dependent exocytosis
Parent terms: is a regulated exocytosis
Child terms with annotated genes: calcium ion-regulated exocytosis of neurotransmitter (3); dense core granule exocytosis (4)
